Organism: Homo sapiens
Source: Gene Ontology annotations
Aspect: molecular function
Evidence codes: EXP inferred from experiment; IBA biological aspect of ancestor; IDA direct assay; IEA electronic annotation; IMP mutant phenotype

Genes annotated directly (2):
- PCCB: enables, EXP PMID:15890657; IDA PMID:6765947; IEA; IBA
- PCCA: enables, IDA PMID:6765947; IMP PMID:8434582; IEA; IBA

Complexes and other annotated entities (1):
- Mitochondrial propionyl-CoA carboxylase complex: enables, IDA PMID:6765947

GO term: propionyl-CoA carboxylase activity
Catalysis of the reaction: ATP + propanoyl-CoA + HCO3- = ADP + phosphate + (S)-methylmalonyl-CoA.
Identifier: GO:0004658
Parent terms: is a CoA carboxylase activity
